reproductive structure development
Dictyostelium discoideum, Gene Ontology annotations

The reproductive developmental process whose specific outcome is the progression of somatic structures that will be used in the process of creating new individuals from one or more parents, from their formation to the mature structures.

Identifier: GO:0048608
Parent terms: is a developmental process involved in reproduction; is a anatomical structure development; part of reproductive system development
Aspect: biological process
Evidence codes: IEA electronic annotation

Genes annotated directly (1):
- u2af1 (CCHC-type zinc finger-containing protein): involved in, IEA
